Structure: abdominal ventral bipolar dendrite neuron vbd
Species: Drosophila melanogaster
Database: Alliance of Genome Resources curated wild-type expression
Description: Bipolar dendrite neuron with its soma in the ventral sensory cluster of a larval abdominal segment, close to vdaA-D (Orgogozo and Grueber, 2005). It emits two dendritic branches along the anterior posterior axis (Bodmer and Jan, 1987; Orgogozo and Grueber, 2005). It is a proprioceptor neuron (Heckscher et al., 2015). It has strong outputs to the A08e3 local neuron, Jaam2 and A02b (Heckscher et al., 2015; Schneider-Mizell et al., 2016). It is cholinergic (Heckman and Doe, 2022).
Identifier: FBbt:00002589
Synonyms: vbp; ventral bipolar dendrite proprioceptor; vmd3
Parent terms: is a larval abdominal ventral cluster group multidendritic neuron; is a bipolar dendrite neuron; is a proprioceptive sensory neuron; is a larval cholinergic neuron

Genes expressed here (3):
- bun (bunched): (third instar larval stage, in situ reporter)
- ct (cut): (embryonic stage 16, immunohistochemistry) PMID:12654247
- nompC (no mechanoreceptor potential C): (larval stage, in situ reporter) PMID:20696376
